# depurination

Organism: Homo sapiens
Source: Gene Ontology annotations
Aspect: biological process
Evidence codes: TAS traceable author statement

The disruption of the bond between the sugar in the backbone and the A or G base, causing the base to be removed and leaving a depurinated sugar.

Genes annotated directly: involved in, TAS (4):
- MPG (N-methylpurine DNA glycosylase)
- MUTYH (mutY DNA glycosylase)
- NEIL3 (nei like DNA glycosylase 3)
- OGG1 (8-oxoguanine DNA glycosylase)

Identifier: GO:0045007
Parent terms: is a base-excision repair, AP site formation; is a DNA modification
